# PMC7251796-INI887411 Supplementary material2.xls-DEGs Of GSE54644-down-regulated Genes

Organism: Homo sapiens
Source: Enrichr library Rummagene signatures
Set type: gene sets mined from supplementary tables of open-access papers
Resource: https://rummagene.com/

Labelled down (150):
- CTSW (cathepsin W)
- IMP3 (IMP U3 small nucleolar ribonucleoprotein 3)
- AKAP8 (A-kinase anchoring protein 8)
- NCOR2 (nuclear receptor corepressor 2)
- COPS3 (COP9 signalosome subunit 3)
- PI4K2A (phosphatidylinositol 4-kinase type 2 alpha)
- MCAT (malonyl-CoA-acyl carrier protein transacylase)
- PFDN2 (prefoldin subunit 2)
- ZNHIT3 (zinc finger HIT-type containing 3)
- EZR (ezrin)
- GLRX2 (glutaredoxin 2)
- USP10 (ubiquitin specific peptidase 10)
- DDX27 (DEAD-box helicase 27)
- TSPAN13 (tetraspanin 13)
- CD3E (CD3 epsilon subunit of T-cell receptor complex)
- DYRK2 (dual specificity tyrosine phosphorylation regulated kinase 2)
- CCL3 (C-C motif chemokine ligand 3)
- SNRPE (small nuclear ribonucleoprotein polypeptide E)
- COX7C (cytochrome c oxidase subunit 7C)
- DDX28 (DEAD-box helicase 28)
- TTI2 (TELO2 interacting protein 2)
- DDX47 (DEAD-box helicase 47)
- RPL5 (ribosomal protein L5)
- ATMIN (ATM interactor)
- TOMM20 (translocase of outer mitochondrial membrane 20)
- MAL (mal, T cell differentiation protein (MAL blood group))
- EIF5A (eukaryotic translation initiation factor 5A)
- RPLP0 (ribosomal protein lateral stalk subunit P0)
- TRIOBP (TRIO and F-actin binding protein)
- NME1-NME2 (NME1-NME2 readthrough)
- UBE2NL (ubiquitin conjugating enzyme E2 N like (gene/pseudogene))
- PWP1 (PWP1 homolog, endonuclein)
- FCMR (Fc mu receptor)
- CTSS (cathepsin S)
- ST6GALNAC2 (ST6 N-acetylgalactosaminide alpha-2,6-sialyltransferase 2)
- DHRS3 (dehydrogenase/reductase 3)
- RPL3 (ribosomal protein L3)
- NME2P1 (NME2 pseudogene 1)
- UBE2N (ubiquitin conjugating enzyme E2 N)
- RRP12 (ribosomal RNA processing 12 homolog)
- SET (SET nuclear proto-oncogene)
- RABIF (RAB interacting factor)
- DNAJC9 (DnaJ heat shock protein family (Hsp40) member C9)
- RPL22 (ribosomal protein L22)
- ELOA (elongin A)
- SNU13 (small nuclear ribonucleoprotein 13)
- CTDSP2 (CTD small phosphatase 2)
- WBP11 (WW domain binding protein 11)
- CCL4L1 (C-C motif chemokine ligand 4 like 1)
- F2RL1 (F2R like trypsin receptor 1)
- CCT2 (chaperonin containing TCP1 subunit 2)
- PNO1 (partner of NOB1 homolog)
- FDX1 (ferredoxin 1)
- POLE3 (DNA polymerase epsilon 3, accessory subunit)
- RPSA2 (ribosomal protein SA 2)
- TRIAP1 (TP53 regulated inhibitor of apoptosis 1)
- PIK3IP1 (phosphoinositide-3-kinase interacting protein 1)
- GZMK (granzyme K)
- MSRB2 (methionine sulfoxide reductase B2)
- RAN (RAN, member RAS oncogene family)
- MEAF6 (MYST/Esa1 associated factor 6)
- NUDT21 (nudix hydrolase 21)
- NGDN (neuroguidin)
- NME2 (NME/NM23 nucleoside diphosphate kinase 2)
- HEBP1 (heme binding protein 1)
- CTBP1 (C-terminal binding protein 1)
- TIMM23B (translocase of inner mitochondrial membrane 23 homolog B)
- BTG2 (BTG anti-proliferation factor 2)
- EGR1 (early growth response 1)
- CRY1 (cryptochrome circadian regulator 1)
- TREX1 (three prime repair exonuclease 1)
- HSPA13 (heat shock protein family A (Hsp70) member 13)
- ZFPL1 (zinc finger protein like 1)
- MRPL22 (mitochondrial ribosomal protein L22)
- IL1B (interleukin 1 beta)
- HOPX (HOP homeobox)
- IMP4 (IMP U3 small nucleolar ribonucleoprotein 4)
- MIEF1 (mitochondrial elongation factor 1)
- KLRB1 (killer cell lectin like receptor B1)
- TIMM23 (translocase of inner mitochondrial membrane 23)
- DBP (D-box binding PAR bZIP transcription factor)
- MAPKAPK3 (MAPK activated protein kinase 3)
- RPLP0P6 (ribosomal protein lateral stalk subunit P0 pseudogene 6)
- RPP38 (ribonuclease P/MRP subunit p38)
- CHI3L1 (chitinase 3 like 1)
- CCL4 (C-C motif chemokine ligand 4)
- EIF5AL1 (eukaryotic translation initiation factor 5A like 1)
- MLH3 (mutL homolog 3)
- C1QBP (complement C1q binding protein)
- RPSA (ribosomal protein SA)
- CD247 (CD247 molecule)
- KRT10 (keratin 10)
- LEPROTL1 (leptin receptor overlapping transcript like 1)
- CALR (calreticulin)
- SETSIP (SET like protein)
- CXCL1 (C-X-C motif chemokine ligand 1)
- MED6 (mediator complex subunit 6)
- DUSP2 (dual specificity phosphatase 2)
- IL2RB (interleukin 2 receptor subunit beta)
- PPM1D (protein phosphatase, Mg2+/Mn2+ dependent 1D)
- ERCC1 (ERCC excision repair 1, endonuclease non-catalytic subunit)
- SIVA1 (SIVA1 apoptosis inducing factor)
- TMX4 (thioredoxin related transmembrane protein 4)
- CCL3L1 (C-C motif chemokine ligand 3 like 1)
- RORA (RAR related orphan receptor A)
- IMPA2 (inositol monophosphatase 2)
- RPS5 (ribosomal protein S5)
- TOMM22 (translocase of outer mitochondrial membrane 22)
- ODC1 (ornithine decarboxylase 1)
- ADK (adenosine kinase)
- FGL2 (fibrinogen like 2)
- TMED2 (transmembrane p24 trafficking protein 2)
- MRPL49 (mitochondrial ribosomal protein L49)
- HMCES (5-hydroxymethylcytosine binding, ES cell specific)
- ARPP19 (cAMP regulated phosphoprotein 19)
- BCL11B (BCL11 transcription factor B)
- ARL4C (ARF like GTPase 4C)
- CCL18 (C-C motif chemokine ligand 18)
- MRPL9 (mitochondrial ribosomal protein L9)
- BAG4 (BAG cochaperone 4)
- ZNRD2 (zinc ribbon domain containing 2)
- PBXIP1 (PBX homeobox interacting protein 1)
- NDUFAB1 (NADH:ubiquinone oxidoreductase subunit AB1)
- TMEM230 (transmembrane protein 230)
- TSN (translin)
- CD99 (CD99 molecule (Xg blood group))
- RPL10A (ribosomal protein L10a)
- RSL1D1 (ribosomal L1 domain containing 1)
- EEF1B2 (eukaryotic translation elongation factor 1 beta 2)
- MRPS30 (mitochondrial ribosomal protein S30)
- ABT1 (activator of basal transcription 1)
- CCL3L3 (C-C motif chemokine ligand 3 like 3)
- PRKRA (protein activator of interferon induced protein kinase EIF2AK2)
- FOLR1 (folate receptor alpha)
- FEM1B (fem-1 homolog B)
- DUSP11 (dual specificity phosphatase 11)
- CXCL3 (C-X-C motif chemokine ligand 3)
- HP1BP3 (heterochromatin protein 1 binding protein 3)
- ITM2A (integral membrane protein 2A)
- MPZL1 (myelin protein zero like 1)
- MXD4 (MAX dimerization protein 4)
- CXCL2 (C-X-C motif chemokine ligand 2)
- PTPRCAP (protein tyrosine phosphatase receptor type C associated protein)
- EIF3F (eukaryotic translation initiation factor 3 subunit F)
- CASS4 (Cas scaffold protein family member 4)
- GATA3 (GATA binding protein 3)
- H1-2 (H1.2 linker histone, cluster member)
- CCL4L2 (C-C motif chemokine ligand 4 like 2)
- GPN1 (GPN-loop GTPase 1)
- RPL4 (ribosomal protein L4)

Study: PMC7251796, GSE54644
